pseudo-TORCH syndrome 1
Xenopus laevis, Alliance of Genome Resources disease annotations

A syndrome that is characterized by congenital microcephaly, intracranial calcifications, severe developmental delay, simplified gyration and polymicrogyria that has material basis in homozygous or compound heterozygous mutation in the OCLN gene on chromosome 5q13.2.

Identifier: DOID:0050656
Synonyms: band-like calcification with simplified gyration and polymicrogyria; Baraitser-Brett-Piesowicz syndrome; Baraitser-Reardon syndrome; bilateral band-like calcification with polymicrogyria; BLC-PMG; BLCPMG
Parent terms: is a autosomal recessive disease; is a microcephaly; is a Pseudo-TORCH Syndrome
Evidence codes: IEA electronic annotation

Associated genes (2):
- ocln.L (occludin L homeolog): implicated via orthology, IEA based on OCLN (Hsa)
- ocln.S (occludin S homeolog): implicated via orthology, IEA based on OCLN (Hsa)
